Organism: Homo sapiens
Source: Enrichr library Rummagene signatures
Set type: gene sets mined from supplementary tables of open-access papers
Resource: https://rummagene.com/

Labelled up (33):
- PILRB (paired immunoglobin like type 2 receptor beta)
- FCGR3A (Fc gamma receptor IIIa)
- CSF3R (colony stimulating factor 3 receptor)
- MRC1 (mannose receptor C-type 1)
- SERPINE1 (serpin family E member 1)
- EMILIN2 (elastin microfibril interfacer 2)
- PTAFR (platelet activating factor receptor)
- MSR1 (macrophage scavenger receptor 1)
- SLAMF8 (SLAM family member 8)
- CD80 (CD80 molecule)
- PLAU (plasminogen activator, urokinase)
- CD68 (CD68 molecule)
- FCGR3B (Fc gamma receptor IIIb)
- CD86 (CD86 molecule)
- IL33R (interleukin 33 receptor)
- CD28 (CD28 molecule)
- IL1RN (interleukin 1 receptor antagonist)
- PLAUR (plasminogen activator, urokinase receptor)
- OSM (oncostatin M)
- FCGR2C (Fc gamma receptor IIc (gene/pseudogene))
- C3AR1 (complement C3a receptor 1)
- CLEC7A (C-type lectin domain containing 7A)
- CTLA4 (cytotoxic T-lymphocyte associated protein 4)
- FCGR2A (Fc gamma receptor IIa)
- PRF1 (perforin 1)
- CD14 (CD14 molecule)
- MPEG1 (macrophage expressed 1)
- S100A8 (S100 calcium binding protein A8)
- OSMR (oncostatin M receptor)
- MYD88 (MYD88 innate immune signal transduction adaptor)
- FCGR2B (Fc gamma receptor IIb)
- IL6 (interleukin 6)
- IL6ST (interleukin 6 cytokine family signal transducer)

Set: PMC9550700-10142 2022 864 MOESM3 ESM.xlsx-STRING PPI Stats Up--Supplementary File S2 PPI Network By STRING Database For Up-Regulated DEGs In HD High Diarrhoea
Study: PMC9550700
